# nucleoside catabolic process

Organism: Bos taurus
Source: Gene Ontology annotations
Aspect: biological process
Evidence codes: IEA electronic annotation

The chemical reactions and pathways resulting in the breakdown of any one of a family of organic molecules consisting of a purine or pyrimidine base covalently bonded to a sugar ribose (a ribonucleoside) or deoxyribose (a deoxyribonucleoside).

Genes annotated directly (1):
- UPP1 (uridine phosphorylase 1): involved in, IEA

Further genes annotated to more specific terms (11):
- ADA (adenosine deaminase)
- ADA2 (adenosine deaminase 2)
- DERA (deoxyribose-phosphate aldolase)
- ENPP4 (ectonucleotide pyrophosphatase/phosphodiesterase 4)
- GDA (guanine deaminase)
- LOC790312 (purine nucleoside phosphorylase)
- MAPDA (N6-Methyl-AMP deaminase)
- PNP (purine nucleoside phosphorylase)
- UPB1 (beta-ureidopropionase 1)
- UPP2 (uridine phosphorylase 2)
- URAD (ureidoimidazoline (2-oxo-4-hydroxy-4-carboxy-5-) decarboxylase)

Identifier: GO:0009164
Synonyms: nucleoside breakdown; nucleoside catabolism; nucleoside degradation
Parent terms: is a nucleoside metabolic process; is a nucleobase-containing small molecule catabolic process; is a glycosyl compound catabolic process
Child terms with annotated genes: purine nucleoside catabolic process (8); ribonucleoside catabolic process (9); 2'-deoxyribonucleoside catabolic process (5); pyrimidine nucleoside catabolic process (3)
